sphingosine N-acyltransferase activity
Schizosaccharomyces pombe, Gene Ontology annotations

Catalysis of the reaction: acyl-CoA + sphingosine = CoA + N-acylsphingosine.

Identifier: GO:0050291
Synonyms: ceramide synthase activity; dihydroceramide synthase activity
Parent terms: is a acyltransferase activity, transferring groups other than amino-acyl groups
Aspect: molecular function
Evidence codes: IBA biological aspect of ancestor; IEA electronic annotation

Genes annotated directly (2):
- lac1 (sphingosine N-acyltransferase Lac1): enables, IEA; IBA
- lag1 (sphingosine N-acyltransferase Lag1): enables, IEA; IBA
